# telomere maintenance via telomere trimming

Organism: Canis lupus familiaris
Source: Gene Ontology annotations
Aspect: biological process
Evidence codes: IEA electronic annotation

A process that contributes to the maintenance of proper telomeric length and structure via the activation of telomere shortening pathways that compensate telomerase-dependent excessive telomere elongation. Telomere attrition is mediated by a mechanism which involves the generation of single-stranded C-rich telomeric DNA, and the formation and removal of double-stranded telomeric circular DNA (T-circles). Telomere trimming is an independent pathway to recombination-mediated telomere elongation and the well-documented gradual telomere attrition that accompanies cellular replication.

Genes annotated directly (1):
- XRCC3 (X-ray repair cross complementing 3): involved in, IEA

Further genes annotated to more specific terms (2):
- SLX4 (SLX4 structure-specific endonuclease subunit)
- SLX1A (structure-specific endonuclease subunit SLX1A)

Identifier: GO:0090737
Parent terms: is a telomere maintenance
Child terms with annotated genes: t-circle formation (3)
